Gene set: TG(22:1(13Z)/22:6(4Z,7Z,10Z,13Z,16Z,19Z)/18:3(9Z,12Z,15Z))
Species: Homo sapiens
Database: Harmonizome dataset HMDB Metabolites of Enzymes
Link: http://www.hmdb.ca/metabolites/HMDB51894
Set type: metabolite
Association: protein-metabolite associations by manual literature curation
Measurement: association by literature curation

Genes (34):
- CES1 (carboxylesterase 1)
- CPT2 (carnitine palmitoyltransferase 2)
- APOE (apolipoprotein E)
- APOA4 (apolipoprotein A4)
- APOC3 (apolipoprotein C3)
- LIPE (lipase E, hormone sensitive type)
- APOA1 (apolipoprotein A1)
- LIPC (lipase C, hepatic type)
- DGAT2 (diacylglycerol O-acyltransferase 2)
- LPL (lipoprotein lipase)
- CEL (carboxyl ester lipase)
- DGAT1 (diacylglycerol O-acyltransferase 1)
- PNPLA3 (patatin like domain 3, 1-acylglycerol-3-phosphate O-acyltransferase)
- PNPLA4 (patatin like domain 4, phospholipase and triacylglycerol lipase)
- CD36 (CD36 molecule (CD36 blood group))
- APOB (apolipoprotein B)
- PNLIPRP2 (pancreatic lipase related protein 2 (gene/pseudogene))
- CPT1A (carnitine palmitoyltransferase 1A)
- LIPA (lipase A, lysosomal acid type)
- MOGAT2 (monoacylglycerol O-acyltransferase 2)
- PNLIPRP1 (pancreatic lipase related protein 1)
- P4HB (prolyl 4-hydroxylase subunit beta)
- MTTP (microsomal triglyceride transfer protein)
- PLB1 (phospholipase B1)
- MOGAT1 (monoacylglycerol O-acyltransferase 1)
- PNLIP (pancreatic lipase)
- MGLL (monoglyceride lipase)
- LIPG (lipase G, endothelial type)
- MOGAT3 (monoacylglycerol O-acyltransferase 3)
- CETP (cholesteryl ester transfer protein)
- CPT1B (carnitine palmitoyltransferase 1B)
- SLC27A1 (solute carrier family 27 member 1)
- LIPF (lipase F, gastric type)
- APOA5 (apolipoprotein A5)
